Transcription factor: DRGX (dorsal root ganglia homeobox)
Species: Homo sapiens
Database: ChEA3 tissue library, urinary
Content: genes co-expressed with the factor in samples of this tissue

Co-expressed genes (300):
P2RX3, CNTN2, PRR32, OLIG3, WNT1, TUBA1A, SYT4, RTN1, PPP1R17, PCDHB2, TRAPPC13P1, H3-3B, GNG3, APLP1, SLC17A6, SLC5A7, POU4F3, TMSB4X, MRS2, DCX, GFRA3, GALP, MYMK, CPXM1, NHLH1,
PCDHGB6, SYNPR, ACTC1, GRXCR1, TMEFF2, PRSS56, ARL2BPP1, RP11-368N21.1, NEFL, MYF6, CHRND, MAGED2, STMN2, FAM181A, MYBPH, AF238380.8, NEUROD4, GDF10, IL17B, TMSB4XP2, MLLT11, KREMEN2, PPIAP21, RXFP2, BTBD17,
TSPAN2, GAP43, RP11-812D23.1, IGFBP2, HEPN1, RP11-3L10.2, BRINP1, RP13-60P5.2, NGFR, SCG2, OR5T3, CBLN2, NCAN, PLP1, CHRNB3, OR4A15, LIM2, IGDCC3, RP11-350D17.3, PCDHA2, ZIC4, VN1R74P, RP11-467N20.6, PRDM12, MYL11,
NDST3, CNN3, SPARC, CBFB, USP11, CALM2, ATOH1, PRL, PCDHA11, C1orf198, NDN, EDNRA, FNDC5, LAMP5, SS18L2P2, RP11-799D4.1, RP1-253B10.2, ACTL6B, LHX3, SLC17A8, CTD-2021K4.1, OR8K1, OR9G1, NSG2, CCL1,
RP11-546B8.6, LANCL2, ATP6V1G2, SLC2A7, NEUROG1, OR8K2P, CNGA3, PPY, HOXD1, ISL1, CELF3, MAGED1, EIF4G2, TSPAN3, GREP1, RP11-506B6.5, RP11-593P24.4, CES5A, ATP6V1G1, HEYL, RPS17P11, DCT, OR4C14P, SEPTIN7, NPY,
CCL3P1, OR2V1, MARCKSL1, NAP1L3, MAG, OR4Q3, CRISPLD1, LOXL3, COL3A1, UNC45B, PNMA1, TATDN2P3, PNOC, CDH10, DUX4L45, THEM7P, ELAC1, RP1-13D10.5, STMN1, SMPX, GS1-466O4.3, MEST, MAGEB3, TMEM196, RBM22P6,
OR6B2, YIPF5, RP11-96L14.8, MFAP2, NREP, RBP1, ING3, RFX4, FAM32A, C18orf63, CTB-113I20.1, PIRT, ARF4, AC092013.1, TAGLN3, OR10T1P, OR5G4P, PYURF, MORF4L2, TTYH1, KIRREL2, MAFB, HOXB1, ADAM18, SNN,
ASCL1, SRP9, C1orf105, OLFM3, DNAJA1, IZUMO3, MAGEH1, PMEL, PLAC1, ACTR10, RCN2, C10orf120, OR4A50P, HSBP1, MAP2K4, KLHL40, RP11-638L3.2, KLHDC8A, SGCG, RP4-673D20.4, RXRG, CRMP1, ID4, RP11-510D21.2, SIRPB3P,
GDF6, BZW1, COMMD2, CCER1, UBE2D1, MSANTD3-TMEFF1, OR4C45, MYL7, OR7C2, LZTS1, HNRNPK, ARPC5, PAIP1, MYOD1, SNAP25, SPRR2F, LEPROTL1, ACP1, TMEM47, SPSB4, B3GLCT, NEURL1, ACTA2, SKP1, RPL21P33,
ATG4AP1, OR6C71P, PCDHB16, MAP1LC3B, WNT4, CA5AP1, RP11-548K12.9, S1PR5, RP11-618M23.1, SPATA31B1P, STMP1, MORF4L1, RP11-29O6.2, PDIA3, MYL1, CASP3, RAMAC, RPL34P29, MAGEL2, EMC4, SERPINE2, CRABP1, AC124944.4, RP11-361A23.2, PSMA6,
EFNB3, CHST8, OR51E1, LRRTM3, COL1A2, YAE1, MAP6, ANO4, SLC7A5, UFM1, HTR1E, ACTB, CTNNA2, OR5W2, CER1, OCSTAMP, GOLGA7, HBD, AC005042.3, OSTC, LINC02914, PKD2L1, AC009969.1, IGHV3-32, PFDN1,
CD248, PLD3, RARS2, TNNI1, CADM1, FAM120AOS, SMARCE1, PPP2R3C, LCE1F, HACD3, STOML3, MEGF10, CCDC184, SOX10, HMGN1P13, HNRNPCP4, TSEN15, OCA2, CHRNB4, ENO3, MIPEPP2, SCN10A, SRSF3, CA10, DERL2
